Organism: Sus scrofa
Source: Gene Ontology annotations
Aspect: molecular function
Evidence codes: IBA biological aspect of ancestor; IEA electronic annotation

Genes annotated directly (2):
- GRB10 (growth factor receptor bound protein 10): enables, IBA; IEA
- SPATA2 (spermatogenesis associated 2): enables, IBA; IEA

Genes annotated directly: enables, IBA (8):
- LAT (linker for activation of T cells)
- GNB3 (G protein subunit beta 3)
- CD19 (CD19 molecule)
- MAPK8IP3 (mitogen-activated protein kinase 8 interacting protein 3)
- GNB1 (G protein subunit beta 1)
- GNB4 (G protein subunit beta 4)
- SORBS1 (sorbin and SH3 domain containing 1)
- GNB2 (G protein subunit beta 2)

Genes annotated directly: enables, IEA (8):
- LRRK2 (leucine rich repeat kinase 2)
- CRK (CRK proto-oncogene, adaptor protein)
- LDLRAP1
- PTPN11 (protein tyrosine phosphatase non-receptor type 11)
- NUP62 (nucleoporin 62)
- IRS1 (insulin receptor substrate 1)
- SH2B3 (SH2B adaptor protein 3)
- SHB (SH2 domain containing adaptor protein B)

Further genes annotated to more specific terms (12):
- DOK2 (docking protein 2)
- FRS3 (fibroblast growth factor receptor substrate 3)
- GAB2 (GRB2 associated binding protein 2)
- HOMER2 (homer scaffold protein 2)
- IRS2 (insulin receptor substrate 2)
- IRS3 (insulin receptor substrate 3)
- IRS4 (insulin receptor substrate 4)
- SH2B2 (SH2B adaptor protein 2)
- SHANK1 (SH3 and multiple ankyrin repeat domains 1)
- SHC1 (SHC adaptor protein 1)
- STAP1 (signal transducing adaptor family member 1)
- TRADD (TNFRSF1A associated via death domain)

GO term: signaling receptor complex adaptor activity
The binding activity of a molecule that provides a physical support for the assembly of a multiprotein receptor signaling complex.
Identifier: GO:0030159
Synonyms: receptor signaling complex adaptor activity; receptor signaling complex scaffold activity; receptor signaling complex scaffold protein activity; receptor signalling complex adaptor activity; receptor signalling complex scaffold activity
Parent terms: is a signaling adaptor activity
Child terms with annotated genes: transmembrane receptor protein tyrosine kinase adaptor activity (12); synaptic receptor adaptor activity (2)
